# antigen processing and presentation

Organism: Bos taurus
Source: Gene Ontology annotations
Aspect: biological process
Evidence codes: IBA biological aspect of ancestor; IEA electronic annotation

The process in which an antigen-presenting cell expresses antigen (peptide or lipid) on its cell surface in association with an MHC protein complex.

Genes annotated directly (2):
- CD74 (CD74 molecule): involved in, IEA; IBA
- WDFY4 (WDFY family member 4): involved in, IBA

Genes annotated directly: involved in, IEA (22):
BOLA-DMB BOLA-DOA RAB8B BOLA-DMA DSB BOLA-DRB3 BOLA-DOB BOLA-DRA BOLA-DQB P13752 BOLA-DRB2 BOLA-DYB BOLA-DQA2 RAB6A LOC100848815 BOLA-DQB1 P13753 RAB34 E1BI37 BOLA-DYA BoLA RAB5B

Further genes annotated to more specific terms (36):
G3N2K2 A0A3Q1NAG4 TAPBP CTSV MARCHF8 TAP2 B2M G3X7K3 F1MUR8 MPEG1 TAPBPL LOC618733 ULBP21 G5E5T5 ULBP17 LGMN LOC512672 PDIA3 IFI30 IDE PIKFYVE LOC783508 LOC100336795 CD1A CD1E
A0A3Q1LT19 ARL8B CD1B5 CD1D MFSD6 FCGR3A ULBP13 G3X693 AZGP1 CTSS CLEC4A

Identifier: GO:0019882
Synonyms: antigen presentation; antigen processing
Parent terms: is a immune system process
Child terms with annotated genes: dendritic cell antigen processing and presentation (4); antigen processing and presentation via MHC class Ib (19); antigen processing and presentation of peptide or polysaccharide antigen via MHC class II (16); antigen processing and presentation following phagocytosis (1); antigen processing and presentation of endogenous antigen (24); antigen processing and presentation of exogenous antigen (23); antigen processing and presentation of peptide antigen (40)
